# ADAR

Organism: Homo sapiens
Source: miEAA, NPInter precursor

microRNAs (4):
- hsa-mir-206
- hsa-mir-1260a
- hsa-mir-1260b
- hsa-mir-3615
